# back connective tissue

Organism: Mus musculus
Source: Alliance of Genome Resources curated wild-type expression
Aspect: anatomical structure

Genes expressed here (1):
- Tnmd (tenomodulin): (TS21, RNA in situ) PMID:29453333; (TS20, RNA in situ) PMID:29453333

Identifier: EMAPA:37256
Parent terms: is a trunk connective tissue; part of back of trunk
